Organism: Homo sapiens
Source: DSigDB
Evidence: approved drug, PubChem bioassay activity

Targets (26):
- APAF1 (apoptotic peptidase activating factor 1)
- BCL2L1 (BCL2 like 1)
- CASP6 (caspase 6): AC50_uM 11.66 uM
- DRD1 (dopamine receptor D1)
- DRD2 (dopamine receptor D2)
- DRD3 (dopamine receptor D3)
- ESR2 (estrogen receptor 2)
- GAPDH (glyceraldehyde-3-phosphate dehydrogenase)
- GSTO1 (glutathione S-transferase omega 1)
- HCRTR1 (hypocretin receptor 1)
- HTR1A (5-hydroxytryptamine receptor 1A): EC50 1.075 uM
- HTR1E (5-hydroxytryptamine receptor 1E)
- HTR2B (5-hydroxytryptamine receptor 2B)
- HTR2C (5-hydroxytryptamine receptor 2C)
- HTR5A (5-hydroxytryptamine receptor 5A)
- MAP3K3 (mitogen-activated protein kinase kinase kinase 3)
- MAP4K2 (mitogen-activated protein kinase kinase kinase kinase 2)
- MAPT (microtubule associated protein tau): Potency 25.1189 uM
- MCL1 (MCL1 apoptosis regulator, BCL2 family member)
- PABPC1 (poly(A) binding protein cytoplasmic 1)
- PADI4 (peptidyl arginine deiminase 4)
- PREPL (prolyl endopeptidase like)
- PRMT1 (protein arginine methyltransferase 1)
- PSIP1 (PC4 and SRSF1 interacting protein 1)
- RAD54L (RAD54 like)
- TDP2 (tyrosyl-DNA phosphodiesterase 2)

Compound: Methysergide maleate
